Phenotype: Renal cyst
Species: Homo sapiens
Database: Human Phenotype Ontology gene annotations
Description: A fluid filled sac in the kidney.
Identifier: HP:0000107
Synonyms: Kidney cyst
Parent terms: is a Abnormal renal morphology
Child terms with annotated genes: Multicystic kidney dysplasia (103); Renal corticomedullary cysts (9); Polycystic kidney dysplasia (56); Cystic renal dysplasia (8); Renal cortical cysts (20); Multiple renal cysts (79); Multiple small medullary renal cysts (4); Renal tubular cyst (1)

Genes with this phenotype in their diseases (129):
- HNF1B (HNF1 homeobox B): renal cysts and diabetes syndrome (OMIM:137920, 28/46)
- TMEM260 (transmembrane protein 260): structural heart defects and renal anomalies syndrome (OMIM:617478, 1/4)
- RNU4ATAC (RNA, U4atac small nuclear): microcephalic osteodysplastic primordial dwarfism type I (OMIM:210710)
- PEX2 (peroxisomal biogenesis factor 2): peroxisome biogenesis disorder 5A (Zellweger) (OMIM:614866)
- PAX1 (paired box 1): otofaciocervical syndrome 2 (OMIM:615560, 2/4)
- PRDM10 (PR/SET domain 10): Birt-Hogg-Dubé syndrome (ORPHA:122, occasional)
- LRP5 (LDL receptor related protein 5): polycystic liver disease 4 with or without kidney cysts (OMIM:617875, 14/25)
- SRCAP (Snf2 related CREBBP activator protein): Floating-Harbor syndrome (ORPHA:2044, occasional)
- MMP23B (matrix metallopeptidase 23B): 1p36 deletion syndrome (ORPHA:1606, occasional)
- PAX2 (paired box 2): Renal hypoplasia, bilateral (ORPHA:97362, frequent); renal coloboma syndrome (OMIM:120330)
- LAMA3 (laminin subunit alpha 3): Severe generalized junctional epidermolysis bullosa (ORPHA:79404, occasional)
- PIGT (phosphatidylinositol glycan anchor biosynthesis class T): multiple congenital anomalies-hypotonia-seizures syndrome 3 (OMIM:615398, 1/4); Intellectual disability-seizures-hypophosphatasia-ophthalmic-skeletal anomalies syndrome (ORPHA:369837, occasional)
- B9D2 (B9 domain containing 2): Meckel syndrome, type 10 (OMIM:614175, 2/2)
- CDC73 (cell division cycle 73): Parathyroid carcinoma (ORPHA:143, occasional); Hyperparathyroidism-jaw tumor syndrome (ORPHA:99880, occasional)
- GANAB (glucosidase II alpha subunit): Autosomal dominant polycystic kidney disease (ORPHA:730, very frequent)
- TMEM67 (transmembrane protein 67): COACH syndrome 1 (OMIM:216360, 1/12)
- CSPP1 (centrosome and spindle pole associated protein 1): Joubert syndrome 21 (OMIM:615636, occasional)
- GCK (glucokinase): MODY (ORPHA:552, very rare)
- FLCN (folliculin): Birt-Hogg-Dubé syndrome (ORPHA:122, occasional); Birt-Hogg-Dube syndrome 1 (OMIM:135150)
- MYT1L (myelin transcription factor 1 like): MYT1L-related developmental delay-intellectual disability-obesity syndrome (ORPHA:647799, very rare)
- BBS10 (Bardet-Biedl syndrome 10): Bardet-Biedl syndrome 10 (OMIM:615987)
- ALG5 (ALG5 dolichyl-phosphate beta-glucosyltransferase): Autosomal dominant polycystic kidney disease (ORPHA:730, very frequent)
- RPGRIP1L (RPGRIP1 like): Meckel syndrome, type 5 (OMIM:611561, 3/3); Joubert syndrome 7 (OMIM:611560)
- KDM2B (lysine demethylase 2B): neurodevelopmental disorder with congenital cardiac defects and variable renal and ocular abnormalities (OMIM:621474, 1/1)
- ZMYM3 (zinc finger MYM-type containing 3): intellectual developmental disorder, X-linked 112 (OMIM:301111, 1/1)
- PKD1 (polycystin 1, transient receptor potential channel interacting): Autosomal dominant polycystic kidney disease (ORPHA:730, very frequent)
- RAD51C (RAD51 paralog C): Fanconi anemia complementation group O (OMIM:613390, 1/3)
- TSC1 (TSC complex subunit 1): tuberous sclerosis 1 (OMIM:191100); Tuberous sclerosis complex (ORPHA:805, frequent)
- FIBP (FGF1 intracellular binding protein): tall stature-intellectual disability-renal anomalies syndrome (OMIM:617107, occasional)
- EHMT1 (euchromatic histone lysine methyltransferase 1): Kleefstra syndrome 1 (OMIM:610253, 2/115)
- TFAP2A (transcription factor AP-2 alpha): branchiooculofacial syndrome (OMIM:113620)
- DYNC2H1 (dynein cytoplasmic 2 heavy chain 1): Short rib-polydactyly syndrome, Verma-Naumoff type (ORPHA:93271, occasional)
- IFT140 (intraflagellar transport 140): Autosomal dominant polycystic kidney disease (ORPHA:730, very frequent); Cranioectodermal dysplasia 5 (OMIM:621180, 1/1); short-rib thoracic dysplasia 9 with or without polydactyly (OMIM:266920, 3/3)
- CILK1 (ciliogenesis associated kinase 1): Cranioectodermal dysplasia 6 (OMIM:621337, 1/5)
- PEX6 (peroxisomal biogenesis factor 6): peroxisome biogenesis disorder 4A (Zellweger) (OMIM:614862)
- SEC61A1 (SEC61 translocon subunit alpha 1): hyperuricemic nephropathy, familial juvenile type 4 (OMIM:617056, 1/6)
- INS (insulin): MODY (ORPHA:552, very rare)
- PRDM16 (PR/SET domain 16): 1p36 deletion syndrome (ORPHA:1606, occasional)
- PKHD1 (PKHD1 ciliary IPT domain containing fibrocystin/polyductin): polycystic kidney disease 4 (OMIM:263200, 15/16)
- CEP55 (centrosomal protein 55): multinucleated neurons-anhydramnios-renal dysplasia-cerebellar hypoplasia-hydranencephaly syndrome (OMIM:236500)
- TRRAP (transformation/transcription domain associated protein): developmental delay with or without dysmorphic facies and autism (OMIM:618454, 4/24)
- HSD17B4 (hydroxysteroid 17-beta dehydrogenase 4): d-bifunctional protein deficiency (OMIM:261515, 4/12)
- TMEM231 (transmembrane protein 231): Joubert syndrome 20 (OMIM:614970, 2/3)
- CLPB (ClpB family mitochondrial disaggregase): 3-methylglutaconic aciduria-neonatal cataract-neurologic involvement-congenital neutropenia syndrome (ORPHA:445038, very frequent)
- PEX13 (peroxisomal biogenesis factor 13): peroxisome biogenesis disorder 11A (Zellweger) (OMIM:614883)
- PBX1 (PBX homeobox 1): Renal hypoplasia, bilateral (ORPHA:97362, frequent)
- PMM2 (phosphomannomutase 2): PMM2-congenital disorder of glycosylation (OMIM:212065, 11/16)
- MAB21L1 (mab-21 like 1): Cerebello-oculo-facio-genital syndrome (ORPHA:495875, occasional)
- LZTFL1 (leucine zipper transcription factor like 1): Bardet-Biedl syndrome 17 (OMIM:615994, 1/2)
- BBS4 (Bardet-Biedl syndrome 4): Bardet-Biedl syndrome 4 (OMIM:615982)
- AKT1 (AKT serine/threonine kinase 1): Proteus syndrome (ORPHA:744, occasional)
- PDX1 (pancreatic and duodenal homeobox 1): MODY (ORPHA:552, very rare)
- DYRK1A (dual specificity tyrosine phosphorylation regulated kinase 1A): Intellectual disability syndrome due to a DYRK1A point mutation (ORPHA:464311, very rare)
- ZNF148 (zinc finger protein 148): global developmental delay, absent or hypoplastic corpus callosum, and dysmorphic facies (OMIM:617260, 2/3)
- IFNG (interferon gamma): tuberous sclerosis 2 (OMIM:613254, 54/122); Tuberous sclerosis complex (ORPHA:805, frequent)
- UMOD (uromodulin): familial juvenile hyperuricemic nephropathy type 1 (OMIM:162000, 25/65)
- PAX4 (paired box 4): MODY (ORPHA:552, very rare)
- WDR35 (WD repeat domain 35): cranioectodermal dysplasia 2 (OMIM:613610); Short rib-polydactyly syndrome, Verma-Naumoff type (ORPHA:93271, occasional); short-rib thoracic dysplasia 7 with or without polydactyly (OMIM:614091)
- APPL1 (adaptor protein, phosphotyrosine interacting with PH domain and leucine zipper 1): MODY (ORPHA:552, very rare)
- HSPG2 (heparan sulfate proteoglycan 2): 1p36 deletion syndrome (ORPHA:1606, occasional)
- BLK (BLK proto-oncogene, Src family tyrosine kinase): MODY (ORPHA:552, very rare)
- LAMB3 (laminin subunit beta 3): Severe generalized junctional epidermolysis bullosa (ORPHA:79404, occasional)
- SNRPB (small nuclear ribonucleoprotein polypeptides B and B1): cerebrocostomandibular syndrome (OMIM:117650)
- DYNC2I2 (dynein 2 intermediate chain 2): Short rib-polydactyly syndrome, Verma-Naumoff type (ORPHA:93271, occasional)
- MAPKBP1 (mitogen-activated protein kinase binding protein 1): nephronophthisis 20 (OMIM:617271)
- PORCN (porcupine O-acyltransferase): Focal dermal hypoplasia (ORPHA:2092, occasional)
- RERE (arginine-glutamic acid dipeptide repeats): neurodevelopmental disorder with or without anomalies of the brain, eye, or heart (OMIM:616975, 1/10); 1p36 deletion syndrome (ORPHA:1606, occasional)
- CEP120 (centrosomal protein 120): short-rib thoracic dysplasia 13 with or without polydactyly (OMIM:616300)
- KCNAB2 (potassium voltage-gated channel subfamily A regulatory beta subunit 2): 1p36 deletion syndrome (ORPHA:1606, occasional)
- GLI3 (GLI family zinc finger 3): Pallister-Hall syndrome (OMIM:146510)
- TMEM237 (transmembrane protein 237): Joubert syndrome 14 (OMIM:614424, 15/18)
- RMND1 (required for meiotic nuclear division 1 homolog): combined oxidative phosphorylation defect type 11 (OMIM:614922)
- TSC2 (TSC complex subunit 2): tuberous sclerosis 2 (OMIM:613254, 54/122); Tuberous sclerosis complex (ORPHA:805, frequent)
- PRKCSH (PRKCSH beta subunit of glucosidase II): polycystic liver disease 1 (OMIM:174050)
- MSH3 (mutS homolog 3): familial adenomatous polyposis 4 (OMIM:617100, 1/4); MSH3-related polyposis (ORPHA:480536, occasional)
- UBE4B (ubiquitination factor E4B): 1p36 deletion syndrome (ORPHA:1606, occasional)
- PDPN (podoplanin): 1p36 deletion syndrome (ORPHA:1606, occasional)
- GPC3 (glypican 3): Simpson-Golabi-Behmel syndrome type 1 (OMIM:312870)
- MPI (mannose phosphate isomerase): MPI-congenital disorder of glycosylation (OMIM:602579, 2/2)
- NCAPG2 (non-SMC condensin II complex subunit G2): Khan-Khan-Katsanis syndrome (OMIM:618460, 1/2)
- CASZ1 (castor zinc finger 1): 1p36 deletion syndrome (ORPHA:1606, occasional)
- NOTCH2 (notch receptor 2): acroosteolysis dominant type (OMIM:102500); Alagille syndrome due to a NOTCH2 point mutation (OMIM:610205)
- NIPBL (NIPBL cohesin loading factor): Cornelia de Lange syndrome 1 (OMIM:122470, 1/11)
- NEUROD1 (neuronal differentiation 1): MODY (ORPHA:552, very rare)
- DYNC2I1 (dynein 2 intermediate chain 1): Short rib-polydactyly syndrome, Verma-Naumoff type (ORPHA:93271, occasional)
- GLIS3 (GLIS family zinc finger 3): neonatal diabetes mellitus with congenital hypothyroidism (OMIM:610199, 2/6)
- SDCCAG8 (SHH signaling and ciliogenesis regulator SDCCAG8): Bardet-Biedl syndrome 16 (OMIM:615993)
- COL4A1 (collagen type IV alpha 1 chain): autosomal dominant familial hematuria-retinal arteriolar tortuosity-contractures syndrome (OMIM:611773, 4/14)
- TULP3 (TUB like protein 3): hepatorenocardiac degenerative fibrosis (OMIM:619902, 7/14)
- CEL (carboxyl ester lipase): MODY (ORPHA:552, very rare)
- KLF11 (KLF transcription factor 11): MODY (ORPHA:552, very rare)
- SPEN (spen family transcriptional repressor): 1p36 deletion syndrome (ORPHA:1606, occasional)
- PUF60 (poly(U) binding splicing factor 60): 8q24.3 microdeletion syndrome (OMIM:615583)
- FBXO22 (F-box protein 22): Tayoun-Maawali syndrome (OMIM:621184, 1/3)
- PEX10 (peroxisomal biogenesis factor 10): peroxisome biogenesis disorder 6A (Zellweger) (OMIM:614870, 1/1)
- LUZP1 (leucine zipper protein 1): 1p36 deletion syndrome (ORPHA:1606, occasional)
- FLNB (filamin B): spondylocarpotarsal synostosis syndrome (OMIM:272460)
- KCNJ11 (potassium inwardly rectifying channel subfamily J member 11): MODY (ORPHA:552, very rare)
- DHCR7 (7-dehydrocholesterol reductase): Smith-Lemli-Opitz syndrome (OMIM:270400)
- PIK3CA (phosphatidylinositol-4,5-bisphosphate 3-kinase catalytic subunit alpha): CLOVES syndrome (ORPHA:140944, occasional)
- CC2D2A (coiled-coil and C2 domain containing 2A): Meckel syndrome 6 (OMIM:612284, 11/11)
- LAMC2 (laminin subunit gamma 2): Severe generalized junctional epidermolysis bullosa (ORPHA:79404, occasional)
- HNF1A (HNF1 homeobox A): MODY (ORPHA:552, very rare)
- DNAJB11 (DnaJ heat shock protein family (Hsp40) member B11): Autosomal dominant polycystic kidney disease (ORPHA:730, very frequent)
- PRKCZ (protein kinase C zeta): 1p36 deletion syndrome (ORPHA:1606, occasional)
- SKI (SKI proto-oncogene): 1p36 deletion syndrome (ORPHA:1606, occasional)
- SETBP1 (SET binding protein 1): Schinzel-Giedion syndrome (ORPHA:798, very rare)
- ALG8 (ALG8 alpha-1,3-glucosyltransferase): polycystic liver disease 3 with or without kidney cysts (OMIM:617874, 4/5)
- ABCC8 (ATP binding cassette subfamily C member 8): MODY (ORPHA:552, very rare)
- ALG9 (ALG9 alpha-1,2-mannosyltransferase): Autosomal dominant polycystic kidney disease (ORPHA:730, very frequent)
- CEP290 (centrosomal protein 290): Meckel syndrome 4 (OMIM:611134)
- TKT (transketolase): Transketolase deficiency (ORPHA:488618, occasional)
- CWC27 (CWC27 spliceosome associated cyclophilin): metaphyseal chondrodysplasia-retinitis pigmentosa syndrome (OMIM:250410, 1/10); Brachydactyly-short stature-retinitis pigmentosa syndrome (ORPHA:166035, occasional)
- HNF4A (hepatocyte nuclear factor 4 alpha): MODY (ORPHA:552, very rare)
- BICC1 (BicC family RNA binding protein 1): Autosomal dominant polycystic kidney disease (ORPHA:730, very frequent)
- PKD2 (polycystin 2, transient receptor potential cation channel): Autosomal dominant polycystic kidney disease (ORPHA:730, very frequent)
- TMEM216 (transmembrane protein 216): Joubert syndrome 2 (OMIM:608091); Meckel syndrome 2 (OMIM:603194, 10/10)
- MKKS (MKKS centrosomal shuttling protein): Bardet-Biedl syndrome 6 (OMIM:605231, 2/7)
- GABRD (gamma-aminobutyric acid type A receptor subunit delta): 1p36 deletion syndrome (ORPHA:1606, occasional)
- TMEM138 (transmembrane protein 138): Joubert syndrome 16 (OMIM:614465, 2/11)
- NPHP3 (nephrocystin 3): Renal-hepatic-pancreatic dysplasia (ORPHA:294415, frequent)
- BUB1B (BUB1 mitotic checkpoint serine/threonine kinase B): mosaic variegated aneuploidy syndrome 1 (OMIM:257300)
- AKR1D1 (aldo-keto reductase family 1 member D1): Congenital bile acid synthesis defect type 2 (ORPHA:79303, occasional)
- INPP5E (inositol polyphosphate-5-phosphatase E): Joubert syndrome 1 (OMIM:213300, occasional)
- NEK8 (NIMA related kinase 8): Autosomal dominant polycystic kidney disease (ORPHA:730, very frequent); Renal-hepatic-pancreatic dysplasia (ORPHA:294415, frequent)
- TCTN3 (tectonic family member 3): Joubert syndrome 18 (OMIM:614815, 6/8)
- IFT80 (intraflagellar transport 80): Short rib-polydactyly syndrome, Verma-Naumoff type (ORPHA:93271, occasional)
- PEX1 (peroxisomal biogenesis factor 1): peroxisome biogenesis disorder 1B (OMIM:601539)
- MT-CYB (mitochondrially encoded cytochrome b): Histiocytoid cardiomyopathy (ORPHA:137675, very rare)

Genes in whose patients this phenotype was looked for and not seen (1):
- PPFIA3 (PPFI scaffold protein A3): PPFIA3-related neurodevelopmental disorder (OMIM:621122, 0/5)

Further genes annotated to more specific terms (167):
SKIC3, GREB1L, STX1A, DHX16, COMT, COL4A3, SF3B2, RPGRIP1, DCDC2, GTF2I, BBS1, ARVCF, STK11, LMOD1, TXNDC15, ELN, COL4A4, HDAC4, DLG5, DNAJC30, LHX1, SHANK3, BBS5, RSPO2, GP1BB,
ARL3, B4GAT1, KIAA0586, SMC1A, FLI1, IFT172, OFD1, XPO1, MPDU1, SMC3, GTF2IRD2, SH2B1, JAG1, CFAP418, CHRM3, IFT27, BBS9, ESCO2, INVS, APC, FKBP6, TBX1, HOXD13, GNA11, BBS12,
TTC8, MUC1, BBIP1, PIEZO2, RFC2, NEK1, XPNPEP3, ROR2, LIG1, REL, ACTG2, TMEM270, METTL27, SCAPER, ETFA, PEX12, CEP57, PEX26, PEX19, MYH11, DZIP1L, CDKN1C, EYA1, TRIP11, KCNQ1OT1,
DACT1, TMEM218, TBX4, EIF4H, EXTL3, NXN, ETFB, BAZ1B, SPOP, IFT43, KMT2D, LIMK1, BUD23, MCTP2, NPHP1, TCTN2, SEC24C, AP2S1, SEC63, ETFDH, NAA10, RREB1, HDAC8, FAN1, MBTPS2,
MAU2, BCL11A, CCND1, PEX14, TRIM32, TBL2, BRD4, TCTN1, NPHP4, GTF2IRD1, MYLK, IFT74, OCRL, COL4A5, VHL, KAT6B, UGGT1, PEX16, UFD1, SCLT1, GeneID:105259599, BBS7, CLIP2, BUB1, PIGQ,
ZEB2, GATA3, BBS2, ARL6, WDPCP, B3GLCT, JMJD1C, AMER1, B9D1, PEX3, PEX11B, ARL6IP6, ANKS6, IGF2, CPT2, WNT3, ZNF423, VPS37D, JAM3, KCNQ1, SIX1, CEP19, GPC4, PIGN, SALL1,
TRIP13, SKIC2, BUB3, BMPER, HIRA, CRB2, RAD21, PEX5, NCF1, CD96, TMEM107, MKS1, NRIP1, SIX5, TBC1D24, KDM6A, SCAF4
